Disease: beta-ketothiolase deficiency
Species: Xenopus laevis
Database: Alliance of Genome Resources disease annotations
Description: An amino acid metabolic disorder characterized by inability to process isoleucine and ketones, has symptom recurrent ketoacidotic attacks in infancy marked by vomiting, lethargy, dehydration, and seizures, and has material basis in mutation in the ACAT1 gene of chromosome 11q22.3 responsible for producing the ACAT1 enzyme in mitochondria, which processes isoleucine and ketones.
Identifier: DOID:14723
Synonyms: 2-alpha-methyl-3-hydroxybutyricacidemia; 2-methyl-3-hydroxybutyric acidemia; 2-methyl-3-hydroxybutyricacidemia; 3-alpha-ketothiolase deficiency; 3-Alpha-Ktd Deficiency; 3-Alpha-Oxothiolase Deficiency
Parent terms: is a autosomal recessive disease; is a amino acid metabolic disorder
Evidence codes: IEA electronic annotation

Associated genes (2):
- acat1.L (acetyl-CoA acetyltransferase 1 L homeolog): implicated via orthology, IEA based on ACAT1 (Hsa)
- acat1.S (acetyl-CoA acetyltransferase 1 S homeolog): implicated via orthology, IEA based on ACAT1 (Hsa)
